Organism: Homo sapiens
Source: Enrichr library Genome Browser PWMs
Set type: genes with a predicted binding motif of a transcription factor near the promoter
Resource: http://hgdownload.cse.ucsc.edu/goldenPath/hg18/database/

Genes (273):
NOSTRIN, HOXA10, RRM1, HJV, WIPI1, C4B, IPO4, COL25A1, SLC25A5, KAT5, TMEM150A, PPCDC, BOD1L2, YAP1, TMBIM1, SP8, APC, C9, MTTP, NLK, LHX1, FKBP2, PRKACB, INCA1, MAGED1,
FOXP2, USH1C, LOC389792, LZTS3, EMX2, PAK1, LUZP1, EXOSC7, PICALM, PRR14L, SMAD6, GTPBP1, CCER1, CCNB2, GRHL2, SP140, LOC284058, UCK2, HIS1, KIAA0040, ORAI3, JMJD1C, GBA2, TRIM15, ETV1,
WNK4, EMP1, KIFC3, DACT2, NFE2, PPP1R13B, XPNPEP2, PSME3IP1, CCDC136, ITGA3, RASAL2, PRDM1, MIR600HG, ATAD5, TIPRL, RSPRY1, CACUL1, LOC284948, HNRNPA0, CCDC51, CLDN15, ELF4, MMP16, LRRC17, FOXA1,
AGR3, GPD1, SHFM3, TRAF3, SLC16A4, CPLX2, SFRP2, RNF5, HOXA11, C8A, ATF4, CTDSPL2, POFUT4, NIPBL, SLN, TSHZ3, SLC5A2, CAB39L, PHF21A, SLC26A10P, ZNF32, TRPS1, RNF40, DNAJC22, C1S,
SLC7A8, PTPRH, TIMM10B, XRCC5, ENPP6, ENOX2, BMF, KIRREL3-AS3, RARA, RINT1, ARFIP2, PDZK1, MEIS2, ITGA1, RAB3D, KIF1C, RND1, PLA2G12B, ZIC2, EBF2, KLC4, GLYAT, KCTD12, LOC253012, IMPDH1,
EMX1, PROX1, FLJ11783, H2AX, XRCC6, HOXA5, TMA7, KRT35, PART1, CACNA2D3, ARHGEF37, PIK3R3, PROS1, ABCA12, SPRY1, METRN, SEPTIN10, KRT24, RARB, MOBP, CREB3L2, LINC00597, FBXW7, C11orf52, SESN3,
MLEC, AQP3, TSKU, GRIA3, PLS1, GPX2, C1orf210, CFB, PELO, TTC27, TLE1, DAP3, ASB2, RAB1A, HNF1A, NAV2, PURA, SEMA3B, LAD1, GATA4, SLC39A14, HOMEZ, PTMS, ADM, SLC41A2,
LOC255743, TM6SF2, CBX7, PANX2, SLC35G5, MID1, MRPL2, SUSD2, AGO1, NHERF1, ITGA5, SEC16B, TLK2, CDKL5, NUMB, DUSP3, ZDHHC3, FOXO1, WNT3, HOXB7, SLC35G3, HACL2, PLEKHG6, PKLR, MTMR4,
XK, AGXT2, RBFOX2, SCAF4, EFNB1, GAMT, SULT2B1, PCDHGC3, AGMAT, KIRREL3, NR5A2, GIPC2, EDEM1, ID2, SLC22A7, LOC201243, CCN2, RALY, HOXA3, TUBA1C, DZIP1L, EVX1, MAN1A1, RASSF5, TAGLN2,
CGN, TGFB1, ZNF3, SLC25A14, HPCA, SERPIND1, SLPI, TREH, ARHGEF2, MCU, SPINT1, LOC57149, TSLIG1, AGPAT1, ABCA6, RNF17, GRB7, LOC92162, LMO3, FOXG1, TM4SF20, SOWAHC, SP7, NRG2, INSR,
C4A, GGNBP2, LCAT, CACNB2, FAM91A1, MAP2K6, MISP, PCDH17, AJUBA, RBM24, DYRK1A, ERGIC3, ERBB3, PIPOX, ART3, CCDC85B, CLN5, HBEGF, ABCF2, FUT2, ZNF513, TRAPPC8, MXD4

Set: V$HNF4 Q6
